Follicle Stimulating Hormone
Homo sapiens, Harmonizome dataset dbGAP Gene-Trait Associations

Set type: trait
Association: gene-trait associations curated from genetic association studies
Measurement: genetic association by data aggregation from genome-wide association and other genetic association studies

Genes (13):
- ARL6IP6 (ARF like GTPase 6 interacting protein 6)
- SGCD (sarcoglycan delta)
- STX8 (syntaxin 8)
- PRPF40A (pre-mRNA processing factor 40A)
- GUCY1A2 (guanylate cyclase 1 soluble subunit alpha 2)
- LINGO2 (leucine rich repeat and Ig domain containing 2)
- THSD7B (thrombospondin type 1 domain containing 7B)
- TENM4 (teneurin transmembrane protein 4)
- LINC-PINT (long independently transcribed non-coding RNA, p53 induced transcript)
- DSCAM (DS cell adhesion molecule)
- SGMS2 (sphingomyelin synthase 2)
- GFOD1 (Gfo/Idh/MocA-like oxidoreductase domain containing 1)
- DCC (DCC netrin 1 receptor)
